abnormal prostate gland development
Mus musculus (genes given as human orthologs), Harmonizome dataset MPO Gene-Phenotype Associations

anomaly in the formation or pattering of the of the prostate gland (Mammalian Phenotype Ontology, MP_0009735)

Link: http://www.informatics.jax.org/searches/Phat.cgi?id=MP:0009735
Set type: phenotype
Association: gene-phenotype associations from phenotyping studies of knockout mice
Measurement: association by various assays depending on phenotype

Genes (9):
FKBP4 RLN1 FGFR2 NKX3-1 NOG TP63 CDKN1C SFRP1 HOXA10
